Organism: Macaca mulatta
Source: Gene Ontology annotations
Aspect: biological process
Evidence codes: IEA electronic annotation

Genes annotated directly (3):
- PKHD1 (PKHD1 ciliary IPT domain containing fibrocystin/polyductin): involved in, IEA
- MDK (midkine): involved in, IEA
- YAP1 (Yes1 associated transcriptional regulator): involved in, IEA

Further genes annotated to more specific terms (5):
NEUROD1, PRKAA1, PRKAA2, SERPINB13, WFS1

GO term: negative regulation of epithelial cell apoptotic process
Any process that stops, prevents or reduces the frequency, rate or extent of epithelial cell apoptotic process.
Identifier: GO:1904036
Synonyms: down regulation of epithelial cell apoptotic process; down regulation of epitheliocyte apoptotic process; down-regulation of epithelial cell apoptotic process; down-regulation of epitheliocyte apoptotic process; downregulation of epithelial cell apoptotic process; downregulation of epitheliocyte apoptotic process
Parent terms: is a negative regulation of apoptotic process; is a regulation of epithelial cell apoptotic process
Regulates: negatively regulates epithelial cell apoptotic process
Child terms with annotated genes: negative regulation of keratinocyte apoptotic process (1); negative regulation of hepatocyte apoptotic process (2); negative regulation of type B pancreatic cell apoptotic process (2)
